# MP:0000781 decreased corpus callosum size

Organism: Mus musculus
Source: Enrichr library MGI Mammalian Phenotype 2017
Set type: genes associated with a phenotype

Genes (30):
Nipbl, Slc12a6, Robo1, Sox2, Rpgrip1l, Map3k12, Pfdn1, Ap4e1, Suz12, Ctnnb1, Ank2, Emx2, Fyn, Draxin, Mycbp2, Arhgap5, Usp14, Eif4h, App, Hfe, Zic2, Clip2, Akt3, Fzd3, Ulk4,
Slc33a1, Gfap, Wasf1, Map1b, Npc1
